# interstitial lung disease

Organism: Homo sapiens
Source: Harmonizome dataset DISEASES Text-mining Gene-Disease Association Evidence Scores
Set type: disease
Association: gene-disease associations from automated text-mining of biomedical literature
Measurement: association by text-mining

Genes (840):
SFTPC, TGFB1, CD4, TNF, FN1, ACE, ABCA3, MUC1, CCN2, SFTPD, FTH1, FTL, PROS2P, SMAD2, HPS1, HARS1, CYCS, SOD2, IL1B, SMAD3, CCL2, CD79A, ALB, TIMP1, MPO,
HPS4, MMP9, EGFR, CXCL8, SFTPB, CCL3, HPS3, MMP2, CAT, CCL18, CXCL10, TF, RETNLB, CXCR3, IL6, SMAD7, MMP12, ELANE, SFTPA2, SOD3, PDGFB, FASLG, IL2, CRP, SCGB1A1,
COL1A2, LYZ, HLA-C, AARS1, CCR2, IL2RA, HPS5, IL1A, HFE, GOSR2, ICAM1, GPX4, SERPINE1, GPX5, TERT, GPX1, CCL13, CXCL12, CABIN1, EDN1, FLNC, CSF2, MMP1, TIMP2, CXCL9,
PLG, HLA-DPB1, PPL, JUN, HMOX1, AP3B1, ANKRD49, FGF7, FGF2, TNFRSF1B, MMP7, GARS1, HLA-A, HLA-DRB1, IGF1, CCR5, IL4, MUC5B, SERPINH1, TRIM21, CXCL11, FXYD1, C5AR1, IL17A, TGFB3,
SEC14L3, CAV1, PRTN3, CD68, FOXP3, FAM111B, AGFG2, EGR1, B3GAT1, LIPF, CD19, DCN, SERPINA1, CDH1, IL10, IL13, IL1RN, CMA1, TNC, TGFB2, MMP8, SNRNP70, CP, HPS6, PRDX1,
TOP1, TARS2, GRP, ITGAL, CXCR2, SMAD4, SEMA7A, DSG3, CXCL5, DECR1, CASP3, HLA-B, FBLL1, ITGAM, MICA, TGFBR1, ALPG, ALPP, ALPL, PRR5L, NOX4, NLRP3, ITGAE, SPP1, TFRC,
TUBA1B, PIK3C2A, CAPS, GUSB, UROD, BLMH, OAZ1, LRBA, CD86, CHIT1, PLAU, MTOR, SMUG1, SRF, TINF2, LOX, IFIH1, CCL17, SEBOX, GZMB, CCL5, TSPO, CXCL1, CCR7, KGD4,
GLB1, FGF1, PTGS2, COL1A1, ACP3, TARS1, BGN, TNFRSF1A, OAT, STAT6, CCL22, EDNRA, ACE2, COL3A1, BTNL3, CRISPLD1, BTNL8, MMP13, B2M, HSPG2, RLN1, CD44, TGFBR2, NKX2-1, TLR4,
MSLN, PCNA, STAT1, RO60, CD69, OSM, TP53, SELL, CXCR4, QARS, SEC23B, IL18, XBP1, CENPB, KRT75, VCAM1, NARS1, ZNF33A, AKT1, MMP14, LTA, CPM, NELFCD, RPL32, VCAN,
PPARG, F3, MAPK8, KNG1, SELE, CD34, N4BP2, TOMM5, S100A4, EDA, HMGB1, CYSLTR2, HSPA4, ELN, HBA2, VEGFA, CCL19, MMP3, CASP8, ZNF101, ICAM3, CXCR1, SLPI, AQP5, IRF5,
ZNF83, FOS, IL33, MYD88, GSR, CD40LG, RFFL, DDR1, TLR2, ACTB, CD80, ZNF77, PDZK1IP1, VWF, RAG1, CENPQ, TPPP2, B3GAT3, ZNF17, AGER, RGS14, EVPL, F2R, NCAM1, GAPDH,
F2RL1, DSG1, DNTT, ZBTB32, STAT4, TXN, HPR, CARD17P, THY1, FOSL2, ACTG1, POMC, FOXF1, KCNK18, CDAN1, RETN, ACTR1B, PCDHGC3, THBD, TRIM24, CANX, IARS1, CYP4V2, CENPT, PLA2G4D,
PTGER4, ATP12A, CCL21, ATP4A, CCL4, DNAJC10, MMD, S100A9, LCLAT1, FARSB, IFNA1, PPBP, RNASE3, CYBRD1, KRT19, SLAMF6, HP, SLC15A2, SMAD6, CPB1, LARS1, ANXA5, MARCO, LANCL2, AGTR1,
EAPP, SFTPA1, VPS11, CD163, CPB2, CCR3, HUNK, CCR1, SPPL2C, GSTA3, ACO2, BTNL9, GSTA2, GSTA4, PSMB2, GSTA1, CTSS, CCL15, STXBP6, CCN4, TLR3, LPO, ICOS, DSP, HAMP,
BANF1, CCL7, TLR9, MS4A2, ACRV1, ACTA2, MET, HAPLN3, FOSL1, FST, MRPL13, TPSAB1, S100A8, STAT3, TJP1, IFNG, PARP1, SERPINC1, OPTN, ACOT13, LGALS3, CTSD, ABO, PI3, SLC7A2,
AGPAT1, DKC1, FBN1, NDUFS4, IL5, PSMD2, EIF2AK3, MDGA2, RNASEH2A, KLK8, GGT2P, PRF1, FMOD, YME1L1, COBL, CLK3, GSTT1, GSTT4, SRXN1, HBEGF, GGT1, TEK, PLXNA4, IL9, ZEB1,
ADAMDEC1, PDGFA, BANF2, ZNF12, NFE2L2, F7, ARPC3, CCR6, GSTM1, ADA, PSMA7, MRPL49, PYM1, BAX, TTR, FARS2, SDHAF3, LTBP1, TIMP3, CYTH2, CCL11, CXCR6, HLA-DRB4, LTB4R, BBS2,
PLXNC1, MREG, ARID3A, TAC1, CEND1, TNFSF13B, DSC3, IL12B, TREM1, CAV2, CALM3, CALM2, NFKBIA, HAND1, BTNL2, LPAR4, CALM1, BMP7, BPIFA1, SAE1, WNT7B, SRR, PF4, CD14, ACTA1,
TRIM16, NT5C3A, COL18A1, CCL20, SHE, MRTFA, CD226, SELPLG, SELP, ALOX5, SCARB1, RAC3, PPT1, LPAR2, RAC1, HSPA1L, SCARB2, HYAL2, CD40, CTLA4, ICOSLG, SMPD1, MPHOSPH9, ANXA1, ZBTB25,
NLRC4, ACO1, EDNRB, SLC22A6, CTSE, HRAS, LTV1, CDIPT, GH2, ANPEP, CFTR, CD1C, CD36, ADAP2, UBA2, SLC7A1, ALK, HIF1A, DNAJB9, HECA, CALCA, KIF18A, WAPL, LPIN3, PRRC2A,
OGG1, METAP2, G6PD, RGS3, CLEC3B, TSR1, MUC3A, FOXD3, SLC7A4, AMY1C, AMY1A, AMY1B, DUSP3, DERL1, TNKS2, TCERG1, TMX1, HEPH, TRPV1, HJV, SIX1, SIGLEC7, PPT2, HNRNPA3, SLC39A14,
HLA-DPA1, DTNA, FCMR, SLC40A1, FABP9, UROS, HLA-DMA, SLC11A1, TPM4, MRAP, USP4, CFB, IGKV1D-42, FBXO44, IL18R1, OVGP1, XCL1, PLEKHG5, IGLV9-49, CARD8, WRNIP1, IL17F, LRRC38, MCM7, TAB1,
TRIP10, IGLV5-48, ISCU, GSTP1, HM13, PGM1, HAGH, C3, PAM, PTP4A1, BNIP3L, MAPK7, ESPN, TFR2, DLAT, GLO1, RASSF1, SUMO1, PER3, PDS5B, TMTC1, CD1A, CASP9, DCD, TFDP3,
HLA-DQB3, CHRM2, MINK1, PNPLA6, LRG1, ARL6IP5, ALYREF, CTSK, CLTC, CYP1A1, HAS1, NDUFAB1, ZFPM1, CCL24, WNT7A, S100A6, GOT1, GOT2, PRKD1, CDKN2A, PSMC4, CCL16, ENO2, HGS, RPS19,
IFNA10, EPHX1, IL7R, CFD, NT5E, GPANK1, CD72, LEFTY1, HMBS, IL16, WDFY2, NTF3, CTSA, AZU1, PARP9, BDKRB1, PLA2G1B, SLC35G5, SRI, CWC15, CALB2, FCN2, KIF5A, VIP, MEFV,
BDKRB2, SUGP1, SLC38A4, MIR222, DGUOK, OLFM4, SAA4, GNG8, ADCY2, TES, SLC35E2B, PPP1R14A, C1orf167, GCSH, RER1, CA2, VASH1, HLA-DRB5, PDIA3, GART, ABCE1, EPCAM, KMT2A, CD28, NAA10,
CHGA, CLEC11A, ITGA5, HPGDS, PARP15, PARP14, IFNGR2, MUC2, CD276, ADORA2A, NRN1, IDO1, CPOX, BATF2, EFEMP1, MT1A, DUSP6, ITGA2, MYO1G, TGFA, CTRL, SLAMF1, CD5L, PATE1, KRT37,
PLA2G4A, SULF1, CENPS, SRRM1, SH3GLB1, CYP2E1, WNT2, BRD1, DPT, GC, ALAS1, PLA2G4C, ITGA4, PKD1P6, ITGB6, CXCL16, GRHL2, CPN1, C4B, PTPRA, MST1, MBTPS1, XRCC1, TJP3, CYP20A1,
DSC1, GREM1, AGO1, HLA-DQB1, CHIA, SPAG11A, TLR10, NCF2, ALAS2, AMT, DCTD, SOX18, TGM2, PLCH2, CCL25, CEP55, DNAH8, LILRA6, GCLC, NLRP1, ZEB2, MIR210, ATP7A, NCR1, MIR146A,
BLM, HGFAC, RLN3, BLOC1S3, TGFBR3, ODC1, AEBP1, TADA3, TNFRSF11A, SPARC, SPAG11B, WIPF2, SRPX2, SEMA6C, TNFRSF6B, SPHK1, NT5C1A, AIM2, KNTC1, CAND2, GJB6, CTSH, CRLF1, SLC11A2, PSMC6,
CD244, NOX1, CHI3L1, GPX3, AGT, CLDN3, CTH, GLRX, NLRP6, ANGPT1, PFN2, RORC, TXNIP, WDR11, HCRT, GATA3, IGLL1, CLDN5, IL31, CCL26, PIDD1, NCF4, CCL4L2, LTA4H, LGALS1,
TM4SF1, CCR8, PKD1, MAP2K5, ATF3, FIP1L1, ADAM9, CCL4L1, TMPRSS11D, WNT3A, PIGA, KEAP1, PTGDS, CST1, SLC16A1, GAL, AURKAIP1, TLE4, BMP4, LTC4S, NFAT5, KRT14, BRD2, PTGER2, ID1,
PTPRN2, CKLF, SRMS, ERN1, CCR4, NF2, WAC, OR2AG1, STX2, DEFB1, LXN, AREG, SLC4A1, RACK1, IL15, NOP10, MYL9, CD48, NR1I2, SMAD9, PTCH1, RGMA, CA8, MLPH, KLF9,
FGF9, REXO1L1P, INSL3, CLDN4, CREB1, TFG, THBS1, MAPK9, CSTB, EPB41, PIN1, ID3, NHP2, CLDN10, PGF
